Organism: Aspergillus nidulans FGSC A4
Source: Gene Ontology annotations
Aspect: biological process
Evidence codes: IEA electronic annotation

Genes annotated directly (1):
- ANIA_10195 (valine--tRNA ligase): involved in, IEA

GO term: valyl-tRNA aminoacylation
The process of coupling valine to valyl-tRNA, catalyzed by valyl-tRNA synthetase. The valyl-tRNA synthetase is a class-I synthetase. The activated amino acid is transferred to the 2'-OH group of a valine-accetping tRNA. The 2'-O-aminoacyl-tRNA will ultimately migrate to the 3' position via transesterification.
Identifier: GO:0006438
Parent terms: is a tRNA aminoacylation for protein translation
